# NANOG (Nanog homeobox)

Organism: Homo sapiens
Source: ChEA3 tissue library, osteoblast
Content: genes co-expressed with the factor in samples of this tissue

Co-expressed genes (300):
ZNF556, GNRHR2, CRX, REXO1L1P, SLC4A5, ASTN2, AL353898.1, CYSLTR1, RASEF, CA5A, FGD2, RP11-331G2.6, AL691477.1, IZUMO2, TMPRSS3, SPP2, VAV1, FCRL2, CFAP54, EPHA10, CD300LG, RP11-748L13.2, CTD-2521M24.4, CFAP97D1, USP17L27,
USP17L28, USP17L29, USP17L30, KPNA5, KIF1C, GYG2P1, AC002486.2, AKIRIN2P1, IGKV1OR22-1, IPPKP1, NIFKP8, KLK10, GOLGA6L2, KCNJ5, HRG, RP11-804M7.1, CTB-88F18.2, USP17L22, PGA3, DUX4L17, AC156455.2, FAM231C, PRND, PCSK5, SGSM1,
RP11-308D16.2, PADI6, AC009299.4, MC2R, ROCK1P1, NLRP12, OR11H1, HP, DNAH9, GPR142, TMEM182, RP11-347H15.1, RP11-22N12.2, SRRM4, CFAP74, IGHV3OR16-13, RP11-402K9.1, ELOCP33, CDC42BPG, CH17-53B9.4, CD3D, CNN2P3, KRTAP12-1, OR7E25P, VN2R3P,
OR7E41P, OR8B2, RP11-560A7.1, RP11-822E23.5, MTND4P8, OTOP3, PRSS40A, SIGLEC20P, PGBP, RP11-69A21.2, SLC36A2, IQCF4P, ZAN, AC105443.2, AC113618.2, AC134915.1, BMI1P1, CABP2, CH17-223I5.1, CT45A2, CT45A8, CTD-2343P13.1, ELL2P2, IGKV2-18, KRT8P30,
KRTAP9-2, OBP2B, OR10AK1P, OR2B4P, OR2G1P, OR3A4P, OR4K16P, OR7G2, OR9G3P, PHOX2B, POLR2LP1, RP11-183E24.1, RP11-19N8.6, RP11-419L9.1, RP11-5A11.1, RP11-75N20.2, RP4-800O15.3, RP6-29D12.2, SETP15, SPATA16, TRIM51EP, UBQLN1P1, ZNF70P1, ABC7-481722F1.1, AC004006.2,
AC005626.3, AC007568.1, AC010518.3, AC011233.2, AC011515.2, AC012497.2, AC068831.12, AC073143.1, AC079776.6, AC092646.1, AC093698.4, AC103563.7, AC104843.4, AC114755.2, AC130464.1, AC144838.3, ACTR3BP3, ADAM6, AF003529.2, AF146191.8, AF238378.7, AFM, AGGF1P7, AL133247.3, AL591704.9,
AP000350.7, AP000351.4, AP000563.2, AP000641.1, AP000648.6, APOBEC1, ARL2BPP7, ATP5MC1P1, ACNATP, BIRC8, BNIP3P31, BTF3P15, C1QBPP1, C1QL1P1, CARTPT, CATSPER4, CCT4P1, CEACAM4, CEACAMP3, CH17-118O6.4, CHEK2P3, CLEC6A, CLRN2, CMB9-14B22.1, CNOT7P2,
CTA-150C2.20, CTB-23I7.2, CTB-31C7.3, CTBP2P1, CTC-360J11.6, CTC-447K7.1, CTC-457E21.7, CTC-499B15.1, CTD-2014N11.2, CTD-2017D15.1, CTD-2151A2.3, CTD-2267G17.2, CTD-2355J17.2, CTHRC1P1, CUL4AP1, CYCSP44, CYP2AC1P, CYP4F10P, DEFA4, DEFB121, DUX4L8, EEF1GP6, EIF5P2, ELK2AP, ELL2P3,
EXOGP1, FABP3P2, FAM166AP7, FCF1P6, FGF3, FGFR3P5, FOXR2, FTH1P14, FXYD6P2, GAPDHP26, GEMIN8P2, GHC-1077H7.2, GP9, MAS1LP2, GS1-164F24.1, GS1-388B5.6, GS1-466O4.2, GU182343.1, GU182353.1, GZMOP, HBBP1, HIGD1AP10, HIGD1AP15, HINT2P1, H2BC1,
H2BC2P, HMGB1P15, HMGB1P32, HMGB3P19, HMGN2P21, HNRNPMP2, HOMER2P2, HSPA8P17, HSPE1P24, IFNL2, IGHEP1, IGHV1-24, IGHV3-13, IGHV3-20, IGHV3-33-2, IGHV3-36, IGHV3-53, IGHV3-71, IGHV4-4, IGHV4-61, IGHV7-27, IGHVII-1-1, IGHVII-33-1, IGHVII-44-2, IGHVII-60-1,
IGHVIII-2-1, IGHVIII-25-1, IGHVIII-67-3, IGKV1D-16, IGKV1D-32, IGKV1OR2-118, IGKV2-19, IGKV2-30, IGKV2-38, IGKV2D-29, IGKV2OR2-2, IGKV2OR2-7, IGKV2OR2-7D, IGKV2OR2-8, IGKV3-31, IGKV3D-11, IGKV3D-25, IGKV3OR2-5, IGKV5-2, IGKV6D-41, IGLJ5, IGLV1-40, IGLV2-11, IGLV3-13, IGLV3-24,
IGLV3-30, IGLV3-31, IGLV7-35, IGLV7-43, JKAMPP1, KB-1247B1.1, KB-288A10.17, KRT128P, KRT8P37, KRTAP10-13P, KRTAP21-3, KRTAP24-1, KRTAP3-4P, KRTAP5-14P, KRTAP6-3, KSR1P1, LARP7P4, LCE1A, LIPT1P1, LL0XNC01-177E8.2, LL22NC03-23C6.15, LL22NC03-48A11.14, LRIT1, LSM6P2, LY6G6F
